GO term: plasma membrane
Species: Candida albicans SC5314
Database: Gene Ontology annotations
Description: The membrane surrounding a cell that separates the cell from its external environment. It consists of a phospholipid bilayer and associated proteins.
Identifier: GO:0005886
Synonyms: cell membrane; cellular membrane; cytoplasmic membrane; plasmalemma
Parent terms: is a membrane; part of cell periphery
Child terms with annotated genes: external side of plasma membrane (1); cytoplasmic side of plasma membrane (14); extrinsic component of plasma membrane (4); medial membrane band (3); cellular bud membrane (2); plasma membrane region (20); plasma membrane protein complex (18)
Aspect: cellular component
Evidence codes: IBA biological aspect of ancestor; IC inferred by curator; IDA direct assay; IEA electronic annotation; IGI genetic interaction; IMP mutant phenotype; ISO sequence orthology; ISS sequence or structural similarity; NAS non-traceable author statement; TAS traceable author statement

Genes annotated directly (297):
- ADH1: located in, IDA PMID:19824013
- AFG3: located in, IDA PMID:19824013
- AGC1: located in, IDA PMID:19824013
- ALI1: located in, IDA PMID:19824013
- ALO1: located in, IDA PMID:19824013
- ALP1 (Alp1p): located in, ISO PMID:21507960
- AOX2: located in, IDA PMID:19824013
- AQY1: located in, IDA PMID:19824013 | is active in, IBA
- ATO1: located in, IDA PMID:40899833 | is active in, IBA
- ATO2: located in, IDA PMID:40899833 | is active in, IBA
- ATP1 (F1F0 ATP synthase subunit alpha): located in, IDA PMID:19824013
- ATP17: located in, IDA PMID:19824013
- ATP18: located in, IDA PMID:19824013
- ATP19: located in, IDA PMID:19824013
- ATP2: located in, IDA PMID:19824013
- ATP20: located in, IDA PMID:19824013
- ATP3: located in, IDA PMID:19824013
- ATP4: located in, IDA PMID:19824013
- ATP7: located in, IDA PMID:19824013
- BIG1: located in, IDA PMID:16552067
- BMH1: located in, IDA PMID:19824013
- BNA4: located in, IDA PMID:19824013
- CAALFM_C100210CA: located in, IDA PMID:19824013
- CAALFM_C100460WA: located in, IDA PMID:19824013
- CAALFM_C101010WA: located in, IDA PMID:19824013
- CAALFM_C101490WA: located in, IDA PMID:19824013
- CAALFM_C103940WA: located in, IDA PMID:19824013
- CAALFM_C107440WA (uncharacterized protein): located in, IDA PMID:19824013 | is active in, IBA
- CAALFM_C108610CA: located in, IDA PMID:19824013
- CAALFM_C109470CA: located in, IDA PMID:19824013
- CAALFM_C113190WA (uncharacterized protein): located in, IDA PMID:19824013
- CAALFM_C200190CA: located in, IDA PMID:19824013
- CAALFM_C200400CA: located in, IDA PMID:19824013
- CAALFM_C200750WA: located in, IDA PMID:19824013
- CAALFM_C200940WA (uncharacterized protein): located in, IDA PMID:19824013
- CAALFM_C201690WA: located in, IDA PMID:19824013
- CAALFM_C202280WA: located in, IDA PMID:19824013
- CAALFM_C202310WA: located in, IDA PMID:19824013
- CAALFM_C202410WA: located in, IDA PMID:19824013
- CAALFM_C207550WA: located in, IDA PMID:19824013
- CAALFM_C210010CA (uncharacterized protein): located in, IDA PMID:19824013
- CAALFM_C301540WA: located in, IDA PMID:19824013
- CAALFM_C302190CA: located in, IDA PMID:19824013
- CAALFM_C302850CA: located in, IDA PMID:19824013
- CAALFM_C303440CA: located in, IDA PMID:19824013
- CAALFM_C304120CA (uncharacterized protein): located in, IDA PMID:19824013
- CAALFM_C307170CA: located in, IDA PMID:19824013
- CAALFM_C400410WA: located in, IDA PMID:19824013
- CAALFM_C407040WA: located in, IDA PMID:19824013
- CAALFM_C501000CA: located in, IDA PMID:19824013
- CAALFM_C501420WA: located in, IDA PMID:19824013
- CAALFM_C503480CA: located in, ISS PMID:22438810 | is active in, IBA
- CAALFM_C503800WA: located in, IDA PMID:19824013
- CAALFM_C503970WA: located in, IDA PMID:19824013
- CAALFM_C504050WA: located in, IDA PMID:19824013
- CAALFM_C601560WA: located in, IDA PMID:19824013
- CAALFM_C603390WA: located in, IDA PMID:19824013
- CAALFM_C700430WA: located in, IDA PMID:19824013 | is active in, IBA
- CAALFM_C701710WA: located in, IDA PMID:19824013
- CAALFM_C702370WA: located in, IDA PMID:19824013
- CAALFM_CR02940CA: located in, IDA PMID:19824013
- CAALFM_CR03430WA: located in, IDA PMID:19824013
- CAALFM_CR03530WA: located in, IDA PMID:19824013
- CAALFM_CR07660CA: located in, IDA PMID:19824013
- CAALFM_CR08610WA: located in, IDA PMID:19824013
- CAALFM_CR10800CA: located in, IDA PMID:19824013
- CAN1: located in, NAS PMID:9559542; IGI with SGD:S000002571 PMID:9180275
- CBR1: located in, IDA PMID:19824013 | is active in, IBA
- CCC1: located in, IDA PMID:19824013
- CDC19: located in, IDA PMID:19824013
- CDC48: located in, IDA PMID:19824013
- CDR1: located in, IGI PMID:14665469; IDA PMID:19393219; IDA PMID:19615977; IDA PMID:15486081; 2 more
- CDR2 (Cdr2p): located in, IDA PMID:19824013
- CDR4 (Cdr4p): located in, IDA PMID:19824013
- CEF3: located in, IDA PMID:19824013
- CFL1: located in, IGI with SGD:S000004204 PMID:10784045 | is active in, IBA
- CHO2: located in, IDA PMID:38276033
- CNH1: located in, IGI with SGD:S000004128, SGD:S000002445, SGD:S000002446, SGD:S000002447 PMID:11522287; IDA PMID:17660424
- CNT: located in, TAS PMID:12794928; IDA PMID:17192409 | is active in, IBA
- COX11: located in, IDA PMID:19824013
- COX13: located in, IDA PMID:19824013
- COX15: located in, IDA PMID:19824013
- COX4 (cytochrome c oxidase subunit IV): located in, IDA PMID:19824013
- COX5: located in, IDA PMID:19824013
- COX6: located in, IDA PMID:19824013
- COX7: located in, IDA PMID:19824013
- COX8 (cytochrome c oxidase subunit VIII): located in, IDA PMID:19824013
- COX9: located in, IDA PMID:19824013
- CRC1: located in, IDA PMID:19824013
- CRH11: located in, IDA PMID:19824013
- CRP1: located in, IDA PMID:10737803; IDA PMID:19824013
- CSA1: located in, IMP PMID:10652105; ISS PMID:10652105
- CSH3: located in, IDA PMID:19824013
- CSP37: located in, IDA PMID:9244249; IDA PMID:19824013
- CTP1: located in, IDA PMID:19824013
- CTR1: located in, IDA PMID:19824013; IDA PMID:17192409; ISS PMID:12777486 | is active in, IBA
- CWR1: located in, IDA PMID:39611854
- CYT1: located in, IDA PMID:19824013
- DFG16: located in, IDA PMID:17367383 | is active in, IBA
- DFG5: located in, IDA PMID:12912894
- DFI1: located in, IDA PMID:19824013
- DIP5: located in, IDA PMID:19824013
- DNF1: located in, IDA PMID:19824013; IDA PMID:36214556 | is active in, IBA
- DNF2: located in, IDA PMID:36214556 | is active in, IBA
- DPM1: located in, IDA PMID:19824013
- DUR3: located in, ISO PMID:20884691 | is active in, IBA
- EAP1: located in, ISS PMID:14665461
- ECM33: located in, IDA PMID:19824013
- ECM331: located in, IDA PMID:18723603
- EFT2: located in, IDA PMID:19824013
- ELF1: located in, IDA PMID:19824013
- EMP24: located in, IDA PMID:19824013
- ENO1: located in, IDA PMID:19824013
- ERG1: located in, IDA PMID:19824013
- ERG11 (sterol 14-demethylase): located in, IDA PMID:19824013
- ERG251: located in, IDA PMID:19824013
- ERG3: located in, IDA PMID:19824013
- ERG5: located in, IDA PMID:19824013
- ERG6: located in, IDA PMID:19824013
- ERG9 (bifunctional farnesyl-diphosphate farnesyltransferase/squalene synthase): located in, IDA PMID:19824013
- ERV25: located in, IDA PMID:19824013
- ERV29: located in, IDA PMID:19824013
- EXG2: located in, IDA PMID:19824013
- FBA1: located in, IDA PMID:19824013
- FESUR1: located in, IDA PMID:19824013
- FET3: located in, IDA PMID:21645130
- FET31: located in, IDA PMID:21645130
- FET34: located in, IDA PMID:21645130
- FET99: located in, IDA PMID:21645130
- FLO9: located in, IDA PMID:21841123
- FLU1: located in, IDA PMID:19824013 | is active in, IBA
- FRE10: located in, IDA PMID:17192409 | is active in, IBA
- FRP3: located in, IDA PMID:40899833; IDA PMID:19824013 | is active in, IBA
- FTR1: located in, IDA PMID:35108336 | is active in, IBA
- GAP4: located in, IDA PMID:17192409
- GCA1 (Gca1p): located in, ISS PMID:10520161
- GEF2: located in, IDA PMID:19824013 | is active in, IBA
- GPR1: located in, IDA PMID:27941860; IDA PMID:15673611; ISS PMID:15673611 | is active in, IBA
- GPX2: located in, IDA PMID:39432552
- GSC1: located in, IDA PMID:19824013 | is active in, IBA
- GUT2: located in, IDA PMID:19824013
- HGT1: located in, IDA PMID:19824013; ISS PMID:12187386
- HGT10: located in, ISS PMID:12187386
- HGT12: located in, IDA PMID:17192409; ISS PMID:12187386
- HGT13: located in, ISS PMID:12187386
- HGT14 (Hgt14p): located in, ISS PMID:12187386
- HGT16: located in, ISS PMID:12187386
- HGT17: located in, ISS PMID:12187386
- HGT18: located in, ISS PMID:12187386
- HGT19: located in, IDA PMID:19824013; ISS PMID:12187386
- HGT2: located in, IDA PMID:19824013; ISS PMID:12187386
- HGT20: located in, ISS PMID:12187386
- HGT3: located in, ISS PMID:12187386
- HGT4: located in, ISS PMID:12187386; ISS PMID:17030998
- HGT5 (Hgt5p): located in, ISS PMID:12187386
- HGT6: located in, IDA PMID:19824013; ISS PMID:12187386 | is active in, IBA
- HGT7: located in, IDA PMID:19824013; ISS PMID:12187386; IEA | is active in, IBA
- HGT8: located in, IDA PMID:19824013; ISS PMID:12187386 | is active in, IBA
- HGT9: located in, ISS PMID:12187386
- HMG1: located in, IDA PMID:19824013
- HMX1 (Hmx1p): located in, IDA PMID:19824013 | is active in, IBA
- HSP30: located in, IDA PMID:19824013 | is active in, IBA
- HSP70: located in, IDA PMID:19824013 | is active in, IBA
- HSP90: located in, IDA PMID:19824013 | is active in, IBA
- HYR1: located in, ISS PMID:8808922
- INP51: located in, IDA PMID:38776129
- INP52: located in, IDA PMID:38776129
- ITR1: located in, ISS PMID:12187386
- JEN1: located in, IDA PMID:19968788; IDA PMID:15764370 | is active in, IBA
- JEN2: located in, IDA PMID:19968788 | is active in, IBA
- KER1: located in, IDA PMID:15289560
- MDL2 (Mdl2p): located in, IDA PMID:19824013
- MDR1 (Mdr1p): located in, IDA PMID:20041202; ISS PMID:9046086 | is active in, IBA
- MEP1: located in, IDA PMID:15819622; ISS PMID:15819622 | is active in, IBA
- MEP2: located in, IDA PMID:15819622; ISS PMID:15819622 | is active in, IBA
- MIR1: located in, IDA PMID:19824013
- MLT1: located in, IDA PMID:19824013
- MNN43: located in, IDA PMID:19824013
- MNT1: located in, IDA PMID:19824013
- MRS4: located in, IDA PMID:19824013
- MRS7: located in, IDA PMID:19824013
- MSS4: located in, IDA PMID:22891265; ISS PMID:12055293 | is active in, IBA
- MTS1: located in, IDA PMID:19824013
- NCE102: located in, IDA PMID:19824013 | is active in, IBA
- NDE1: located in, IDA PMID:19824013
- NDH51: located in, IDA PMID:19824013
- NGT1: located in, IDA PMID:17192409; IDA PMID:21700702
- NUC2: located in, IDA PMID:19824013
- OPT2: located in, IC PMID:16629678 | is active in, IBA
- OPT3: located in, IC PMID:16629678 | is active in, IBA
- OPT4: located in, IDA PMID:17192409 | is active in, IBA
- OPT5: located in, IC PMID:16629678 | is active in, IBA
- OST1: located in, IDA PMID:19824013
- PAM17: located in, IDA PMID:19824013
- PDC11: located in, IDA PMID:19824013
- PET100: located in, IDA PMID:19824013
- PET9: located in, IDA PMID:19824013
- PFY1: located in, IGI with SGD:S000005648 PMID:9234675
- PGA4: located in, IDA PMID:19824013
- PGA52: located in, IDA PMID:19824013
- PGA53: located in, IDA PMID:19824013
- PGK1: located in, IDA PMID:19824013
- PHB1: located in, IDA PMID:19824013
- PHB2: located in, IDA PMID:19824013
- PHM7: located in, IMP PMID:29866033; IDA PMID:19824013 | is active in, IBA
- PHO88: located in, IDA PMID:19824013
- PHR1: located in, IDA PMID:17192409
- PHR2: located in, IDA PMID:19824013
- PLB3: located in, IDA PMID:19824013 | is active in, IBA
- PMA1: located in, IDA PMID:1834633; IDA PMID:8366041; IDA PMID:17192409; IDA PMID:19824013 | is active in, IBA
- PMP3: located in, IDA PMID:39342747
- PMT1: located in, IDA PMID:19824013
- PMT2: located in, IDA PMID:19824013
- PMT4: located in, IDA PMID:19824013
- PMT5: located in, IDA PMID:19824013
- PNG2: located in, IDA PMID:19824013
- POM152: located in, IDA PMID:19824013
- POR1: located in, IDA PMID:19824013
- PST1: located in, IDA PMID:26325183
- PST2: located in, IDA PMID:26325183
- PST3: located in, IDA PMID:26325183
- QCR2: located in, IDA PMID:19824013
- QCR7: located in, IDA PMID:19824013
- QCR8: located in, IDA PMID:19824013
- QCR9: located in, IDA PMID:19824013
- RAC1 (Rho family GTPase): located in, IDA PMID:16467473 | is active in, IBA
- RAS1 (Ras family GTPase): located in, IDA PMID:19824013; IDA PMID:17192409; IDA PMID:21908593 | is active in, IBA
- RAX2: located in, IDA PMID:17192409
- RBT5: located in, IDA PMID:18466294
- RCH1: located in, IDA PMID:22530691 | is active in, IBA
- RHD3: located in, IDA PMID:19824013
- RHO1: located in, IDA PMID:19824013 | is active in, IBA
- RHO3: located in, IDA PMID:19824013; IEA | is active in, IBA
- RIM2 (Rim2p): located in, IDA PMID:19824013
- RIP1: located in, IDA PMID:19824013
- ROA1: located in, IDA PMID:29158264 | is active in, IBA
- RSR1: located in, IDA PMID:33051364; IDA PMID:17192409 | is active in, IBA
- RTA2: located in, IDA PMID:19824013 | is active in, IBA
- RTA3: located in, IDA PMID:28745020; IDA PMID:27480868 | is active in, IBA
- SAM2: located in, IDA PMID:19824013
- SAM50: located in, IDA PMID:19824013
- SAP10: located in, IDA PMID:16269404
- SAP9: located in, IDA PMID:19824013; ISS PMID:9802014
- SCO1: located in, IDA PMID:19824013
- SEC26: located in, IDA PMID:19824013
- SEC4: located in, IDA PMID:19824013 | is active in, IBA
- SEC61: located in, IDA PMID:19824013
- SEC62: located in, IDA PMID:19824013
- SEC63: located in, IDA PMID:19824013
- SFC1: located in, IDA PMID:19824013
- SHY1: located in, IDA PMID:19824013
- SIT1: located in, IDA PMID:12060662; IDA PMID:17714436 | is active in, IBA
- SLC1: located in, IDA PMID:19824013
- SLP3: located in, IDA PMID:29389961; IDA PMID:19824013; IEA | is active in, IBA
- SMF3: located in, IDA PMID:19824013
- SNL1: located in, IDA PMID:19824013
- SNQ2: located in, IDA PMID:17192409
- SPC2: located in, IDA PMID:19824013
- SPF1: located in, IDA PMID:19824013
- SRB1 (mannose-1-phosphate guanylyltransferase): located in, IDA PMID:19824013
- SSA2: located in, IDA PMID:19824013 | is active in, IBA
- SSB1: located in, IDA PMID:19824013 | is active in, IBA
- SSC1: located in, IDA PMID:19824013
- SSH1: located in, IDA PMID:19824013
- SSR1: located in, IDA PMID:17192409
- STE24 (zinc metalloprotease): located in, IDA PMID:19824013
- STT3: located in, IDA PMID:19824013
- STT4: located in, IDA PMID:22891265 | is active in, IBA
- SUR7: located in, IDA PMID:19824013 | is active in, IBA
- TCB3: located in, IDA PMID:19824013 | is active in, IBA
- TDH3: located in, IDA PMID:19824013
- TIM21: located in, IDA PMID:19824013
- TIM22 (translocation channel protein): located in, IDA PMID:19824013
- TIM23: located in, IDA PMID:19824013
- TIM44: located in, IDA PMID:19824013
- TIM50: located in, IDA PMID:19824013
- TKL1: located in, IDA PMID:19824013
- TNA1 (Tna1p): located in, IDA PMID:17192409 | is active in, IBA
- TOK1: located in, ISS PMID:12761106 | is active in, IBA
- TOM20: located in, IDA PMID:19824013
- TOM22: located in, IDA PMID:19824013
- TOM40 (Tom40p): located in, IDA PMID:19824013
- TOM70: located in, IDA PMID:19824013
- UBI4: located in, IDA PMID:19824013
- UGP1: located in, IGI with SGD:S000001518 PMID:20949076
- UTR2: located in, IDA PMID:19824013
- VAN1: located in, IDA PMID:19824013
- VMA2: located in, IDA PMID:19824013 | is active in, IBA
- VMA5: located in, IDA PMID:19824013
- VPH1 (H(+)-transporting V0 sector ATPase subunit a): located in, IDA PMID:19824013
- WBP1: located in, IDA PMID:19824013
- YCK2: located in, IDA PMID:17192409
- YCK22: located in, IDA PMID:19824013
- YCP4: located in, IDA PMID:26325183
- YHM1: located in, IDA PMID:19824013
- YHM2 (Yhm2p): located in, IDA PMID:19824013
- YPT1: located in, IDA PMID:19824013

Genes annotated directly: located in, IEA | is active in, IBA (8):
VHT1 WSC1 CTR2 ECM7 DAL4 HOF1 AGE1 PMR1

Genes annotated directly: located in, IEA (4):
- CAALFM_C108680CA (frequenin)
- FLC2 (flavin adenine dinucleotide transporter)
- GAP1 (Gap1p)
- STE11 (mitogen-activated protein kinase kinase kinase)

Genes annotated directly: is active in, IBA (218):
ALR1, ARF1, ARF2, ARF3, ARR3, ATO10, ATO5, ATO6, ATO7, ATO9, BEM3, BUD5, C5_02110W_A, CAALFM_C103400WA, CAALFM_C105980WA, CAALFM_C106270WA, CAALFM_C106510CA, CAALFM_C106860WA, CAALFM_C106980CA, CAALFM_C107210CA, CAALFM_C109210CA, CAALFM_C109430WA, CAALFM_C109780CA, CAALFM_C110200CA, CAALFM_C110420CA,
CAALFM_C111020WA, CAALFM_C112430WA, CAALFM_C113690CA, CAALFM_C202570WA, CAALFM_C202580WA, CAALFM_C202840CA, CAALFM_C203530WA, CAALFM_C207580WA, CAALFM_C300570CA, CAALFM_C301130CA, CAALFM_C303230CA, CAALFM_C304360WA, CAALFM_C304720CA, CAALFM_C307280CA, CAALFM_C400420CA, CAALFM_C400680WA, CAALFM_C401090CA, CAALFM_C402510WA, CAALFM_C402720CA, CAALFM_C406370CA, CAALFM_C500760WA, CAALFM_C503960WA, CAALFM_C504420WA, CAALFM_C505440CA, CAALFM_C600890WA,
CAALFM_C601400WA, CAALFM_C601780CA, CAALFM_C601870CA, CAALFM_C602650CA, CAALFM_C603540WA, CAALFM_C604100WA, CAALFM_C604370WA, CAALFM_C700270WA, CAALFM_C702630WA, CAALFM_CR01340WA, CAALFM_CR04620CA, CAALFM_CR06870CA, CAALFM_CR07190WA, CAALFM_CR07300WA, CAALFM_CR08440WA, CAALFM_CR09110CA, CAALFM_CR09140CA, CAALFM_CR09390CA, CAALFM_CR09830WA, CAALFM_CR10500CA, CDC42, CDC50, CFL11, CFL2, CFL4,
CFL5, CHK1, CIS2, CLC1, CRL1, CRN1, CSC25, CTA3, DAL5, DAL52, DAL8, DAL9, DAP2, DCK1, DCK2, DNF3, DRS2, DUR32, DUR35, DUR4, DUR7, ECM21, EFR3, ENA2, ENA21,
END3, ENT2, ENT3, EVP1, FAA4, FAT1, FCY2, FCY21, FCY23, FCY24, FMP45, FPK1, FRE3, FRE7, FRE9, FRP1, FRP5, FRP6, FTH1, FTH2, FTR2, GIT3, GIT4, GSL1, GSL2,
GVP36, HEX1, HOL2, HOL4, HSP31, IRS4, KCH1, KRE6, KRE62, LCB4, LEM3, LHS1, LSP1, LTE1, MEA1, MGM1, MSB2, MUP1, MYO5, NAG3, NAG4, NEO1, OPT1, OPT6, OPT7,
OPY1, OSH2, OSH3, PAN1, PHO84, PHO87, PHO89, PHO91, PIL1, PLB1, PLB2, PLB4.5, PLB5, PMC1, PTR2, PTR22, QDR1, QDR2, QDR3, RAS2, RGA2, RGD1, RGD3, RHB1, RHO2,
RIM21, RIM8, RIM9, ROD1, RTA4, RUT1, SEC1, SEC3, SEC9, SFH5, SGE1, SIP3, SKN1, SKN2, SLM2, SLN1, SMF11, SMF12, SMF13, SPO1, SPO75, SRD1, SRO77, SSO2, SSU1,
SSZ1, STE13, STE3, SUL2, SYG1, TCB1, TEP1, TIM54, TPO2, TPO3, TPO4, TRK1, VPS21, XUT1, YOR1, YVC1, ZRT101, ZRT2

Shown not to apply (1):
- WH11 (Wh11p): located in, IDA PMID:8760936

Further genes annotated to more specific terms (20):
- GPA2 (guanine nucleotide-binding protein subunit alpha)
- APM4 (Apm4p)
- CCH1 (Cch1p)
- CDC24 (Rho family guanine nucleotide exchange factor)
- STE2 (alpha-factor pheromone receptor)
- FIG1 (Fig1p)
- CHC1 (clathrin heavy chain)
- CAALFM_C109320CA (uncharacterized protein)
- STE18 (Ste18p)
- STE4 (G protein subunit beta)
- PPP1
- CAALFM_C207640WA (uncharacterized protein)
- CAALFM_C107590CA (uncharacterized protein)
- GAP2 (amino acid permease)
- SNF7 (ESCRT-III subunit protein)
- YPT31 (Rab family GTPase)
- CAALFM_C306710WA (uncharacterized protein)
- CAALFM_C405160CA (uncharacterized protein)
- SST2 (GTPase-activating protein)
- CAG1 (guanine nucleotide-binding protein subunit alpha)
